Organism: Caenorhabditis elegans
Source: WormEnrichr library GO Biological Process GeneRIF Predicted zscore
Set type: genes predicted for the term from their co-expression with genes already linked to it

Genes (200):
sun-1, fem-3, bath-42, act-2, cpb-3, lag-1, set-22, wdr-5.3, F14H3.5, tim-1, lin-53, bath-2, efl-1, Y24F12A.1, rpb-3, isw-1, ythc-2, dsh-2, sut-6, glp-1, fsn-1, mre-11, trcs-2, mes-4, vps-39,
apc-1, citk-2, mlh-1, F41G3.6, har-2, usip-1, jhdm-1, ccep-97, oops-1, him-17, F09G2.8, gon-4, egc-2, dscc-1, smc-5, pcn-1, K09E3.7, gldr-2, ergo-1, spd-2, zipt-2.4, glh-3, C16C8.16, ani-1, mei-1,
W03C9.2, meg-1, bub-3, C50B6.3, pos-1, lin-54, rfc-3, gon-14, set-24, cpna-3, meg-4, Y106G6H.6, icp-1, meg-2, asfl-1, aptf-3, dnj-23, F07H5.10, mop-25.3, rga-3, plk-1, mbtr-1, tyms-1, drsh-1, npp-23,
sna-2, F26F4.5, sur-6, meg-3, drp-1, ctnb-1, hsr-9, rcor-1, orc-1, B0205.1, cfp-1, F52B5.2, scc-1, hrpf-2, Y54G2A.12, C13G5.2, Y14H12B.2, spt-16, fzy-1, klc-1, mcm-10, wago-1, rpa-2, tbg-1, spn-4,
C50E3.5, daf-18, DY3.8, Y43E12A.3, hira-1, zif-1, D2030.8, F48A11.4, npp-8, C49F5.6, B0205.9, cyb-1, F10E9.3, mcm-7, cmt-1, lex-1, ifet-1, lotr-1, pole-1, usp-46, hcf-1, rpa-1, zen-4, F14D7.2, dnj-11,
wee-1.3, ran-1, rmh-1, mex-6, bath-41, snpc-1.2, D1007.8, C08F8.3, npp-5, tbp-1, F46B6.5, hop-1, mip-2, air-1, brf-1, dnsn-1, ari-1.4, cdc-5L, dsb-2, dut-1, H31G24.3, capg-2, npp-18, mcm-4, pold-1,
mrg-1, nasp-2, pash-1, fbxa-206, ndc-80, W06B4.1, F40F8.11, tftc-3, lin-65, slfl-3, rtfo-1, gld-3, Y37E11AL.3, tdpt-1, tsp-12, cku-70, rad-51, T28D9.4, ctf-4, R05G9.3, ulp-1, npp-19, rif-1.1, mcm-6, orc-4,
mcm-3, mex-5, eri-1, cdk-1, tbc-2, pig-1, ints-7, T24D1.2, F56F11.4, ztf-8, F26A1.1, snpc-4, cyb-2.2, F23D12.2, mut-7, slx-1, imb-2, H04D03.2, npp-10, orc-5, C01G5.5, rae-1, msh-2, cdc-25.1, rnr-1

Gene list: response to ionizing radiation (GO:0010212)
